Gene list: Peptide hormone biosynthesis
Species: Homo sapiens
Database: Harmonizome dataset Reactome Pathways 2024
Link: https://reactome.org/PathwayBrowser/#/R-HSA-209952
Set type: pathway
Association: protein-pathway associations from curated pathways
Measurement: association by literature curation

Genes (12):
- CGA (glycoprotein hormones, alpha polypeptide)
- CGB3 (chorionic gonadotropin subunit beta 3)
- FSHB (follicle stimulating hormone subunit beta)
- INHA (inhibin subunit alpha)
- INHBA (inhibin subunit beta A)
- INHBB (inhibin subunit beta B)
- INHBC (inhibin subunit beta C)
- INHBE (inhibin subunit beta E)
- LHB (luteinizing hormone subunit beta)
- PCSK1 (proprotein convertase subtilisin/kexin type 1)
- POMC (proopiomelanocortin)
- TSHB (thyroid stimulating hormone subunit beta)
